GO term: guanine catabolic process
Species: Schizosaccharomyces pombe
Database: Gene Ontology annotations
Description: The chemical reactions and pathways resulting in the breakdown of guanine, 2-amino-6-hydroxypurine, a purine that is one of the five main bases found in nucleic acids and a component of a number of phosphorylated guanosine derivatives whose metabolic or regulatory functions are important.
Identifier: GO:0006147
Synonyms: guanine breakdown; guanine catabolism; guanine degradation
Parent terms: is a purine nucleobase catabolic process; is a guanine metabolic process
Aspect: biological process
Evidence codes: IBA biological aspect of ancestor; IEA electronic annotation

Genes annotated directly (1):
- gud1 (guanine deaminase): involved in, IEA; IBA
